GOBP_RESPONSE_TO_PHORBOL_13_ACETATE_12_MYRISTATE
Homo sapiens, MSigDB 2026.2.Hs, GO biological process

response to phorbol 13-acetate 12-myristate

Exact source: GO:1904627

Members (13):
ADAM15 ANXA7 BTG2 CYBA DEFB104A DEFB104B FBP1 FOS INHBB MAP4K1 PRKCA PRKD1 SPHK2
